Organism: Homo sapiens
Source: Harmonizome dataset HMDB Metabolites of Enzymes
Set type: metabolite
Association: protein-metabolite associations by manual literature curation
Measurement: association by literature curation

Genes (20):
- GABRB3 (gamma-aminobutyric acid type A receptor subunit beta3)
- GABRE (gamma-aminobutyric acid type A receptor subunit epsilon)
- GABRA1 (gamma-aminobutyric acid type A receptor subunit alpha1)
- GABRA5 (gamma-aminobutyric acid type A receptor subunit alpha5)
- GABRB1 (gamma-aminobutyric acid type A receptor subunit beta1)
- GABRA3 (gamma-aminobutyric acid type A receptor subunit alpha3)
- GABRQ (gamma-aminobutyric acid type A receptor subunit theta)
- GABRR1 (gamma-aminobutyric acid type A receptor subunit rho1)
- GABRD (gamma-aminobutyric acid type A receptor subunit delta)
- GABRB2 (gamma-aminobutyric acid type A receptor subunit beta2)
- GABRG2 (gamma-aminobutyric acid type A receptor subunit gamma2)
- GABRR2 (gamma-aminobutyric acid type A receptor subunit rho2)
- GABRG3 (gamma-aminobutyric acid type A receptor subunit gamma3)
- GABRG1 (gamma-aminobutyric acid type A receptor subunit gamma1)
- TSPO (translocator protein)
- GABRP (gamma-aminobutyric acid type A receptor subunit pi)
- GABRA2 (gamma-aminobutyric acid type A receptor subunit alpha2)
- GABRA4 (gamma-aminobutyric acid type A receptor subunit alpha4)
- GABRR3 (gamma-aminobutyric acid type A receptor subunit rho3)
- CYP3A4 (cytochrome P450 family 3 subfamily A member 4)

Gene list: Clonazepam
1,3-Dihydro-2H-1,4-benzodiazepin-2-one in which the hydrogens at positions 5 and 7 are substituted by 2-chlorophenyl and nitro groups, respectively. It is used in the treatment of all types of epilepsy and seizures, as well as myoclonus and associated abnormal movements, and panic disorders. However, its use can be limited by the development of tolerance and by sedation. (Chemical Entities of Biological Interest Ontology, CHEBI_3756)
Link: http://www.hmdb.ca/metabolites/HMDB15201
